# immunodeficiency 47

Organism: Xenopus laevis
Source: Alliance of Genome Resources disease annotations
Evidence codes: IEA electronic annotation

A primary immunodeficiency disease characterized by liver dysfunction, recurrent bacterial infections, hypogammaglobulinemia, and defective glycosylation of serum proteins that has material basis in hemizygous mutation in the ATP6AP1 gene on chromosome Xq28.

Associated genes (2):
- atp6ap1.2.S (ATPase, H+ transporting, lysosomal accessory protein 1, gene 2 S homeolog): implicated via orthology, IEA based on ATP6AP1 (Hsa)
- atp6ap1.2.L (ATPase, H+ transporting, lysosomal accessory protein 1, gene 2 L homeolog): implicated via orthology, IEA based on ATP6AP1 (Hsa)

Identifier: DOID:0112002
Synonyms: ATP6AP1-RELATED DISORDER; CDG2S; CDG IIs; CDGIIs; congenital disorder of glycosylation, type IIs; IMD47
Parent terms: is a congenital disorder of glycosylation type II; is a X-linked recessive disease; is a primary immunodeficiency disease
